# SF3B1

Organism: Homo sapiens
Source: miEAA, NPInter mature

microRNAs (216):
hsa-miR-1-3p, hsa-miR-106a-3p, hsa-miR-10a-3p, hsa-miR-1193, hsa-miR-1208, hsa-miR-1236-3p, hsa-miR-124-3p, hsa-miR-1243, hsa-miR-1246, hsa-miR-1251-5p, hsa-miR-1256, hsa-miR-1258, hsa-miR-126-3p, hsa-miR-1265, hsa-miR-1272, hsa-miR-1278, hsa-miR-128-3p, hsa-miR-1287-5p, hsa-miR-1290, hsa-miR-1299, hsa-miR-1303, hsa-miR-1322, hsa-miR-1323, hsa-miR-1324, hsa-miR-133a-3p,
hsa-miR-133b, hsa-miR-139-3p, hsa-miR-141-3p, hsa-miR-142-3p, hsa-miR-143-3p, hsa-miR-144-3p, hsa-miR-145-3p, hsa-miR-1470, hsa-miR-152-3p, hsa-miR-16-1-3p, hsa-miR-181a-2-3p, hsa-miR-183-3p, hsa-miR-186-3p, hsa-miR-188-3p, hsa-miR-18a-3p, hsa-miR-18b-3p, hsa-miR-192-3p, hsa-miR-193a-3p, hsa-miR-193b-3p, hsa-miR-197-3p, hsa-miR-200a-3p, hsa-miR-200b-3p, hsa-miR-200c-3p, hsa-miR-202-3p, hsa-miR-203a-3p,
hsa-miR-205-3p, hsa-miR-206, hsa-miR-208a-3p, hsa-miR-208b-3p, hsa-miR-20a-3p, hsa-miR-2115-3p, hsa-miR-2116-3p, hsa-miR-22-3p, hsa-miR-221-3p, hsa-miR-222-3p, hsa-miR-223-3p, hsa-miR-2276-3p, hsa-miR-26b-3p, hsa-miR-28-3p, hsa-miR-299-3p, hsa-miR-302b-3p, hsa-miR-302c-3p, hsa-miR-302d-3p, hsa-miR-30a-3p, hsa-miR-30d-3p, hsa-miR-30e-3p, hsa-miR-31-3p, hsa-miR-3120-3p, hsa-miR-3125, hsa-miR-3128,
hsa-miR-3130-3p, hsa-miR-3134, hsa-miR-3140-3p, hsa-miR-3143, hsa-miR-3146, hsa-miR-3148, hsa-miR-3161, hsa-miR-3163, hsa-miR-3167, hsa-miR-3168, hsa-miR-3171, hsa-miR-32-3p, hsa-miR-320a-3p, hsa-miR-320b, hsa-miR-320c, hsa-miR-320d, hsa-miR-330-3p, hsa-miR-335-3p, hsa-miR-337-3p, hsa-miR-338-3p, hsa-miR-33a-3p, hsa-miR-340-3p, hsa-miR-34b-3p, hsa-miR-34c-3p, hsa-miR-362-3p,
hsa-miR-362-5p, hsa-miR-365a-3p, hsa-miR-369-3p, hsa-miR-372-3p, hsa-miR-373-3p, hsa-miR-374a-3p, hsa-miR-374b-3p, hsa-miR-376a-3p, hsa-miR-376b-3p, hsa-miR-409-3p, hsa-miR-410-3p, hsa-miR-412-3p, hsa-miR-4255, hsa-miR-4261, hsa-miR-4263, hsa-miR-4273, hsa-miR-4277, hsa-miR-4282, hsa-miR-4289, hsa-miR-4290, hsa-miR-4311, hsa-miR-4318, hsa-miR-4326, hsa-miR-452-3p, hsa-miR-4644,
hsa-miR-4676-3p, hsa-miR-483-3p, hsa-miR-489-3p, hsa-miR-491-3p, hsa-miR-494-3p, hsa-miR-495-3p, hsa-miR-496, hsa-miR-499a-3p, hsa-miR-500b-5p, hsa-miR-504-5p, hsa-miR-508-3p, hsa-miR-516a-3p, hsa-miR-516b-3p, hsa-miR-517b-3p, hsa-miR-518d-3p, hsa-miR-518e-3p, hsa-miR-518f-3p, hsa-miR-519a-3p, hsa-miR-519b-3p, hsa-miR-519c-3p, hsa-miR-520a-3p, hsa-miR-520c-3p, hsa-miR-520d-3p, hsa-miR-522-3p, hsa-miR-523-3p,
hsa-miR-524-3p, hsa-miR-525-3p, hsa-miR-526a-5p, hsa-miR-548a-3p, hsa-miR-548a-5p, hsa-miR-548b-3p, hsa-miR-548c-3p, hsa-miR-548d-3p, hsa-miR-548e-3p, hsa-miR-548f-3p, hsa-miR-548g-3p, hsa-miR-548h-5p, hsa-miR-548i, hsa-miR-548j-5p, hsa-miR-548n, hsa-miR-548o-3p, hsa-miR-548p, hsa-miR-548t-5p, hsa-miR-548u, hsa-miR-548w, hsa-miR-548x-3p, hsa-miR-550a-3p, hsa-miR-551b-3p, hsa-miR-552-3p, hsa-miR-559,
hsa-miR-561-3p, hsa-miR-562, hsa-miR-570-3p, hsa-miR-576-3p, hsa-miR-577, hsa-miR-578, hsa-miR-582-3p, hsa-miR-586, hsa-miR-592, hsa-miR-600, hsa-miR-605-5p, hsa-miR-606, hsa-miR-607, hsa-miR-613, hsa-miR-615-3p, hsa-miR-616-3p, hsa-miR-617, hsa-miR-641, hsa-miR-642a-5p, hsa-miR-651-5p, hsa-miR-653-5p, hsa-miR-656-3p, hsa-miR-657, hsa-miR-668-3p, hsa-miR-7-1-3p,
hsa-miR-7-2-3p, hsa-miR-7153-5p, hsa-miR-766-3p, hsa-miR-767-3p, hsa-miR-770-5p, hsa-miR-875-3p, hsa-miR-876-3p, hsa-miR-877-3p, hsa-miR-888-3p, hsa-miR-889-3p, hsa-miR-892a, hsa-miR-892b, hsa-miR-892c-3p, hsa-miR-9-3p, hsa-miR-940, hsa-miR-96-3p
